methylmalonic acidemia cblB type
Xenopus laevis, Alliance of Genome Resources disease annotations

A methylmalonic acidemia characterized by autosomal recessive inheritance, defects in the synthesis of AdoCbl, vitamin B12 therapy responsiveness and that has material basis in homozygous or compound heterozygous mutation in the MMAB gene on chromosome 12q24.

Identifier: DOID:0060743
Synonyms: cblB methylmalonic acidemia; cobalamin B disease; MACB; methylmalonic aciduria cblB type; methylmalonic aciduria, vitamin B12-responsive, due to defect in synthesis of adenosylcobalamin--cbl B; methylmalonic aciduria, vitamin B12-responsive, due to defect in synthesis of adenosylcobalamin, cblB complementation type
Parent terms: is a methylmalonic acidemia
Evidence codes: IEA electronic annotation

Associated genes (1):
- mmab.L (metabolism of cobalamin associated B L homeolog): implicated via orthology, IEA based on MMAB (Hsa)
